Organism: Mus musculus
Source: miEAA, miRWalk GO mature

microRNAs (8):
- mmu-miR-126a-3p
- mmu-miR-126a-5p
- mmu-miR-155-5p
- mmu-miR-17-5p
- mmu-miR-29a-3p
- mmu-miR-29b-3p
- mmu-miR-541-5p
- mmu-miR-7b-5p

microRNA set: GO0044027 hypermethylation of cpg island
